Organism: Canis lupus familiaris
Source: Gene Ontology annotations
Aspect: biological process
Evidence codes: IBA biological aspect of ancestor; IEA electronic annotation

Genes annotated directly (2):
- LOC491808 (E3 ubiquitin-protein ligase RLIM-like): involved in, IBA; IEA
- RLIM (ring finger protein, LIM domain interacting): involved in, IBA; IEA

Genes annotated directly: involved in, IEA (5):
SPEN HDAC3 LBR HNRNPK CDYL

GO term: random inactivation of X chromosome
Compensating for the two-fold variation in X-chromosome:autosome ratios between sexes by a global inactivation of all, or most of, the genes on either the paternal or maternal X-chromosome in the XX sex.
Identifier: GO:0060816
Parent terms: is a dosage compensation by inactivation of X chromosome
